# neuromast hair cell differentiation involved in neuromast regeneration

Organism: Danio rerio
Source: ZFIN single-gene phenotypes, by affected structure or process
Aspect: biological process

Differentiation of new neuromast sensory hair cells to replace those lost or destroyed by injury.

Genes whose perturbation gives this phenotype (1):
- pho (phoenix): (decreased occurrence) pho<hi43Tg/hi43Tg> ZDB-PUB-090424-19

Identifier: GO:0070658
Parent terms: is a neuromast hair cell differentiation; is a mechanoreceptor differentiation involved in mechanosensory epithelium regeneration; part of neuromast regeneration
